heart trabecula morphogenesis
Homo sapiens, Gene Ontology annotations

The process of shaping a trabecula in the heart. A trabecula is a small, often microscopic, tissue element in the form of a small beam, strut or rod, which generally has a mechanical function. Trabecula are usually but not necessarily, composed of dense collagenous tissue.

Identifier: GO:0061384
Parent terms: is a trabecula morphogenesis
Child terms with annotated genes: ventricular trabecula myocardium morphogenesis (10); heart trabecula formation (9)
Aspect: biological process
Evidence codes: IEA electronic annotation; ISS sequence or structural similarity

Genes annotated directly (2):
- TGFBR3 (transforming growth factor beta receptor 3): involved in, ISS
- NACA (nascent polypeptide associated complex subunit alpha): involved in, ISS

Genes annotated directly: involved in, ISS; IEA (5):
- BMP5 (bone morphogenetic protein 5)
- BMP7 (bone morphogenetic protein 7)
- NOG (noggin)
- NOTCH1 (notch receptor 1)
- S1PR1 (sphingosine-1-phosphate receptor 1)

Further genes annotated to more specific terms (17):
- ADGRG6 (adhesion G protein-coupled receptor G6)
- BMP10 (bone morphogenetic protein 10)
- BMPR1A (bone morphogenetic protein receptor type 1A)
- DLL4 (delta like canonical Notch ligand 4)
- ENG (endoglin)
- FHL2 (four and a half LIM domains 2)
- FKBP1A (FKBP prolyl isomerase 1A)
- FOXH1 (forkhead box H1)
- HEY1 (hes related family bHLH transcription factor with YRPW motif 1)
- HEY2 (hes related family bHLH transcription factor with YRPW motif 2)
- MED1 (mediator complex subunit 1)
- NRG1 (neuregulin 1)
- RBP4 (retinol binding protein 4)
- RBPJ (recombination signal binding protein for immunoglobulin kappa J region)
- TEK (TEK receptor tyrosine kinase)
- TGFB2 (transforming growth factor beta 2)
- TGFBR1 (transforming growth factor beta receptor 1)
